Euchromatic histone-lysine N-methyltransferase 1 (EHMT1)
Therapeutic Target Database, literature-reported target

Gene: EHMT1
Synonyms: EHMT1
EC number: EC 2.1.1.-
Function: Histone methyltransferase that specifically mono- and dimethylates 'Lys-9' of histone H3 (H3K9me1 and H3K9me2, respectively) in euchromatin. H3K9me represents a specific tag for epigenetic transcriptional repression by recruiting HP1 proteins to methylated histones. Also weakly methylates 'Lys-27' of histone H3 (H3K27me). Also required for DNA methylation, the histone methyltransferase activity is not required for DNA methylation, suggesting that these 2 activities function independently. Probably targeted to histone H3 by different DNA-binding proteins like E2F6, MGA, MAX and/or DP1. During G0 phase, it probably contributes to silencing of MYC- and E2F-responsive genes, suggesting a role in G0/G1 transition in cell cycle. In addition to the histone methyltransferase activity, also methylates non-histone proteins: mediates dimethylation of 'Lys-373' of p53/TP53.

Drugs by highest clinical status
Preclinical: BIX-01294 (inhibitor); A-366 (inhibitor)
Investigative: UNC0642 (inhibitor); UNC0638 (inhibitor)
